Organism: Homo sapiens
Source: KEA3, PhosD.All library
Content: substrates predicted by PhosD

Predicted substrates (48):
AKT1, AKT2, ANKFY1, ATR, BARD1, BCL11A, BCL11B, BCR, CDK5, CDK7, CHD7, CSNK1G2, CSNK2A1, DNMT1, EGFR, FOXP1, GIT1, GRK5, GSK3B, HIC1, HLCS, KANK1, KANK2, KCMF1, KDM1A,
LRRK2, MAP4K4, MTA1, MTA2, MYH9, NFKBIA, PRKDC, SIX3, SMARCA1, SNTA1, SNTB2, SPTBN1, SRPK1, STK38, SUZ12, TERF1, ZEB2, ZFPM2, ZHX1, ZHX2, ZHX3, ZNF33B, ZNF827

Kinase: MAST1 (microtubule associated serine/threonine kinase 1)
